Organism: Homo sapiens
Source: Harmonizome dataset Reactome Pathways 2024
Set type: pathway
Association: protein-pathway associations from curated pathways
Measurement: association by literature curation

Genes (92):
ACTB, ACTG1, ACTR2, ACTR3, ADAM10, AP2A1, AP2A2, AP2B1, AP2M1, AP2S1, APH1A, APH1B, ARHGEF28, ARHGEF7, ARPC1A, ARPC1B, ARPC2, ARPC3, ARPC4, ARPC5, CDC42, CFL1, CLTA, CLTB, CLTC,
CLTCL1, DNM1, EFNA1, EFNA2, EFNA3, EFNA4, EFNA5, EFNB1, EFNB2, EFNB3, EPHA1, EPHA10, EPHA2, EPHA3, EPHA4, EPHA5, EPHA6, EPHA7, EPHA8, EPHB1, EPHB2, EPHB3, EPHB4, EPHB6, FYN,
GIT1, GRIN1, GRIN2B, HRAS, ITSN1, KALRN, LIMK1, LIMK2, LYN, MMP2, MMP9, MYH10, MYH11, MYH14, MYH9, MYL12A, MYL12B, MYL6, MYL9, NCK2, NCSTN, NGEF, PAK1, PAK2, PAK3,
PSEN1, PSEN2, PSENEN, PTK2, RAC1, RASA1, RHOA, ROCK1, ROCK2, SDC2, SDCBP, SRC, TIAM1, VAV2, VAV3, WASL, YES1

Gene list: EPH-Ephrin signaling
Link: https://reactome.org/PathwayBrowser/#/R-HSA-2682334
